# PURG (purine rich element binding protein G)

Organism: Homo sapiens
Source: ChEA3 tissue library, brain
Content: genes co-expressed with the factor in samples of this tissue

Co-expressed genes (300):
RP11-259P15.4, RP3-520B18.1, MEIOB, AC006042.8, RP11-351O1.4, AC013267.1, DNAJC19P5, ACSS3, RPL30P2, HSPD1P5, EVI5, NLGN4Y, OSTCP8, UGGT2, SLMAP, NAA30, VDAC1P9, RALGAPA1P1, ZNF280D, RPL9P30, KRT18P36, RP11-30B1.1, LRRN4, MED15P6, FANCB,
RP11-51L5.5, HEY1, RP11-1072C15.1, KRT84, FRK, MAB21L3, CNGB1, INHBB, LINC03124, AKAP9, MBD5, NXNL2, YTHDC2, MIPOL1, SETP17, TENT2, TRAPPC3L, CEP350, RP11-211A18.2, FAM13C, KCNV1, FUT9, ZDHHC21, CCNA1, GPR137C,
PTPN4, DUSP10, KCNMB3, C5orf34, GPR155, TBC1D8B, UTS2B, ASTN2, SULT1B1, RGS17, PPFIA2, ANKRD36, HECW1, KIF21A, RP11-10G12.1, PLSCR2, CNTNAP3B, ADAM32, INTU, MCTP2, RP11-1E1.2, ZNF547, RTTN, TACR2, NAPEPLD,
CACNB2, ANKRD36C, NBEA, TMEM135, CYSLTR1, FSIP2, CCDC88A, TIGD1, RP11-622C24.1, RP11-602M11.4, RP11-51C14.1, FAR2P2, TAL2, FAM231D, TARM1, SHISA9, VRK2, FAM228B, KPNA5, RP11-646I6.3, GPR158, KYNU, GSDMB, RP11-124L9.2, HACE1,
RAPGEF2, UBE3A, ZMYM2, RPAP2, XKR4, TRMT13, NRXN1, RBM22P1, XAF1, ANKRD36BP2, CFAP69, CD83, BMI1, TMEM212, ZYG11B, AMZ2P1, C2orf76, DPY19L2, RALGAPA1, CHD9, DUXAP9, PRIM2, HACL1, ZNF98, OR8B9P,
SFT2D2, HOMER1, BAZ2B, MAGI2, SLC30A9, RIMS2, AC019070.1, OR1L6, BHLHA9, SHPRH, CCDC122, TAF2, NEMF, REV3L, UBR3, RUNDC3B, GOLGA2P9, SLC38A6, NUTM2G, KCNE4, ASPN, MTSS1, CACNA2D1, SLC25A3P1, STX8P1,
RMND5A, AC078899.4, TSBP1, ANKRD12, RP5-1173I20.1, ANKRD36B, TPTEP1, HERC1, ADAM20, DOCK11P1, ADAMTSL3, DDX6, FAM241A, ZSCAN30, SOD2, ARX, RP4-639J15.2, CLASP2, ZNF711, DOK6, BLOC1S6, NOPCHAP1, DLG2, PNISR, ATP10B,
SLCO5A1, PPIAP26, DNAJC15, SLAMF1, MAGI3, CCDC82, REXO1L1P, CPEB4, KLHL24, AP000769.1, GRIA3, AHI1, AC017081.1, AC017081.3, DPY19L2P2, AC009133.23, FBXL20, RABGAP1L, SCN3A, SLC4A7, NTRK3, RGPD6, CLN5, TAOK1, TMEM45A,
ATM, FAM218A, CPLANE1, CD300LB, WDPCP, KIDINS220, CFLAR, KIF27, PCLO, CCDC169, KATNAL1, ZNF471, CFAP54, GRIA2, PLEKHA5, ADGRB3, INTS6, EPHA5, SLED1, LIFR, PELI2, RNPC3, FLVCR1, ZNF37BP, SPATA6L,
HSD17B12, ABCA5, VNN3P, PLCB4, LRRC7, TBR1, TOP2B, ESF1, CD47, FTH1P26, EIF4EBP1P1, ZSCAN4, BLTP3B, RP11-52B19.1, TMEM132B, ARMCX4, GCC2, VPS13B, ATP9B, DELEC1, ZRANB1, PLCB1, GLB1L3, GRM5, SGIP1,
KIAA1328, PDS5B, ANXA8, LRRTM4, DGKE, MYT1L, AKT3, NAPG, CCDC62, NOS1AP, SZT2, ZNF638, RP11-536C10.3, LNPEP, SLC44A1, VPS13C, TMEM178B, ZNF292, MYCBP2, NEDD4, WDSUB1, PPP1R12A, TRIM22, RB1CC1, AC007790.4,
CYLD, NOS1, PAK3, EXOC6B, RAB11FIP2, PRKCA, SAMD12, GUSBP3, PCDHA4, WDR47, FBXO15, RP11-467J12.2, PPIP5K2, DDHD2, MAP3K9, CYP46A1, KLHL28, ERBB4, MTHFD2P7, EML6, MORC4, SPP2, BCAS3, CYSLTR2, TBC1D32
